Relations of Homo sapiens GEM in MSigDB transcription factor motif sets, through Pathway Commons

GEM has its expression controlled by ATF1; ATF2; ATF3; ATF4; CREB1; E4F1; JUN; MAZ; PAX3; REPIN1; SREBF1.